Organism: Mus musculus
Source: Enrichr library MGI Mammalian Phenotype 2017
Set type: genes associated with a phenotype

Genes (115):
- Esr2 (estrogen receptor 2 (beta))
- Fgf23 (fibroblast growth factor 23)
- Sik3 (SIK family kinase 3)
- Esr1 (estrogen receptor 1 (alpha))
- Mpi (mannose phosphate isomerase)
- Babam2 (BRISC and BRCA1 A complex member 2)
- Pth1r (parathyroid hormone 1 receptor)
- Satb2 (special AT-rich sequence binding protein 2)
- Ibsp (integrin binding sialoprotein)
- Acp2 (acid phosphatase 2, lysosomal)
- Lrp5 (low density lipoprotein receptor-related protein 5)
- Sfrp4 (secreted frizzled-related protein 4)
- Xylb (xylulokinase homolog (H. influenzae))
- Clk1 (CDC-like kinase 1)
- Nog (noggin)
- Sp7 (Sp7 transcription factor 7)
- Thra (thyroid hormone receptor alpha)
- Nabp2 (nucleic acid binding protein 2)
- Runx2 (runt related transcription factor 2)
- Pkdcc (protein kinase domain containing, cytoplasmic)
- Gli3 (GLI-Kruppel family member GLI3)
- Phex (phosphate regulating endopeptidase homolog, X-linked)
- Sost (sclerostin)
- Rps6ka3 (ribosomal protein S6 kinase A3)
- Sox5 (SRY (sex determining region Y)-box 5)
- Flnb (filamin, beta)
- Gprc6a (G protein-coupled receptor, family C, group 6, member A)
- Sqstm1 (sequestosome 1)
- Pth (parathyroid hormone)
- Slc20a1 (solute carrier family 20, member 1)
- Nmnat1 (nicotinamide nucleotide adenylyltransferase 1)
- Parvb (parvin, beta)
- Fgl1 (fibrinogen-like protein 1)
- Hoxc10 (homeobox C10)
- Prss50 (serine protease 50)
- Nos3 (nitric oxide synthase 3, endothelial cell)
- Xbp1 (X-box binding protein 1)
- Lrrk1 (leucine-rich repeat kinase 1)
- Tnfrsf11a (tumor necrosis factor receptor superfamily, member 11a, NFKB activator)
- Cyp27b1 (cytochrome P450, family 27, subfamily b, polypeptide 1)
- Cnot3 (CCR4-NOT transcription complex, subunit 3)
- Epc1 (enhancer of polycomb homolog 1)
- Inpp4b (inositol polyphosphate-4-phosphatase, type II)
- Cilk1 (ciliogenesis associated kinase 1)
- Prkar1a (protein kinase, cAMP dependent regulatory, type I, alpha)
- Sp3 (trans-acting transcription factor 3)
- Sox9 (SRY (sex determining region Y)-box 9)
- Tbx22 (T-box 22)
- Atf4 (activating transcription factor 4)
- Pgd (phosphogluconate dehydrogenase)
- Per2 (period circadian clock 2)
- Gna11 (guanine nucleotide binding protein, alpha 11)
- Mmp14 (matrix metallopeptidase 14 (membrane-inserted))
- Aldh2 (aldehyde dehydrogenase 2, mitochondrial)
- Sostdc1 (sclerostin domain containing 1)
- Enpp1 (ectonucleotide pyrophosphatase/phosphodiesterase 1)
- Sin3b (transcriptional regulator, SIN3B (yeast))
- Thrb (thyroid hormone receptor beta)
- Nos2 (nitric oxide synthase 2, inducible)
- Cav1 (caveolin 1, caveolae protein)
- Pthlh (parathyroid hormone-like peptide)
- Calca (calcitonin/calcitonin-related polypeptide, alpha)
- Nell1 (NEL-like 1)
- Glce (glucuronyl C5-epimerase)
- Spp1 (secreted phosphoprotein 1)
- Rnf169 (ring finger protein 169)
- Ddx52 (DExD box helicase 52)
- Runx3 (runt related transcription factor 3)
- Pkd1 (polycystin 1, transient receptor potential channel interacting)
- Irs1 (insulin receptor substrate 1)
- Dhx40 (DEAH-box helicase 40)
- Cul7 (cullin 7)
- GULOP
- Tnnt3 (troponin T3, skeletal, fast)
- Ihh (Indian hedgehog)
- Serpinf1 (serine (or cysteine) peptidase inhibitor, clade F, member 1)
- Col1a1 (collagen, type I, alpha 1)
- Acp5 (acid phosphatase 5, tartrate resistant)
- Ror2 (receptor tyrosine kinase-like orphan receptor 2)
- Cyb561 (cytochrome b-561)
- Tbc1d2b (TBC1 domain family, member 2B)
- KIAA1549L
- Pyy (peptide YY)
- Dkk2 (dickkopf WNT signaling pathway inhibitor 2)
- Grin2d (glutamate receptor, ionotropic, NMDA2D (epsilon 4))
- Ank (progressive ankylosis)
- Casr (calcium-sensing receptor)
- Lmna (lamin A)
- Sox11 (SRY (sex determining region Y)-box 11)
- Tshr (thyroid stimulating hormone receptor)
- Il10 (interleukin 10)
- Mysm1 (myb-like, SWIRM and MPN domains 1)
- Hs2st1 (heparan sulfate 2-O-sulfotransferase 1)
- Slc38a10 (solute carrier family 38, member 10)
- Col1a2 (collagen, type I, alpha 2)
- Nfix (nuclear factor I/X)
- Ddr1 (discoidin domain receptor family, member 1)
- C1ORF112
- Gc (vitamin D binding protein)
- Prlr (prolactin receptor)
- Crtap (cartilage associated protein)
- Vdr (vitamin D (1,25-dihydroxyvitamin D3) receptor)
- Cisd2 (CDGSH iron sulfur domain 2)
- Naca (nascent polypeptide-associated complex alpha polypeptide)
- Mta3 (metastasis associated 3)
- Stag1 (STAG1 cohesin complex component)
- Smpd3 (sphingomyelin phosphodiesterase 3, neutral)
- Rassf2 (Ras association (RalGDS/AF-6) domain family member 2)
- Amer1 (APC membrane recruitment 1)
- Mta1 (metastasis associated 1)
- Ppib (peptidylprolyl isomerase B)
- Sbno2 (strawberry notch 2)
- Trip11 (thyroid hormone receptor interactor 11)
- Elk4 (ETS transcription factor ELK4)
- Egr2 (early growth response 2)

Set: MP:0002896 abnormal bone mineralization
